Organism: Homo sapiens
Source: HGNC gene groups

Members (7):
INSL3 INSL4 INSL5 INSL6 RLN1 RLN2 RLN3

Gene group: Relaxin family (RLN)
The human relaxin peptide family consists of seven cystine-rich peptides, four of which (RLN2, RLN3, INSL3 and INSL5) are known to signal through relaxin family peptide receptors, RXFP1-4. References: PMID:27922185, PMID:22470432.
Identifier: HGNC group 1897
Parent terms: subgroup of Insulin/relaxin superfamily
